Phenotype: Abnormal circulating alanine concentration
Species: Homo sapiens
Database: Human Phenotype Ontology gene annotations
Description: An abnormality of an alanine metabolic process.
Identifier: HP:0010916
Synonyms: Abnormality of alanine metabolism
Parent terms: is a Abnormal circulating pyruvate family amino acid concentration
Child terms with annotated genes: Hyperalaninemia (71)

Genes with this phenotype in their diseases (1):
- SLC25A13 (solute carrier family 25 member 13): Neonatal intrahepatic cholestasis due to citrin deficiency (ORPHA:247598, frequent)

Further genes annotated to more specific terms (71):
LIPT2 ATP5F1E MT-ND2 PDP1 TMEM126B SLC25A4 MT-ATP8 SERAC1 FBP1 COX6B1 COX8A NDUFA13 NGLY1 KARS1 MICOS13 TARS2 LYRM7 MT-TV SLC7A7 COX10 MT-ATP6 MT-TK DTYMK MRPS14 COX16
MTO1 NDUFB10 OPA1 MRPL39 LIG3 MT-ND1 PDHX TRMT10C ATP5PO RRM2B MRPL3 MT-TL1 MT-ND5 IARS2 COX18 CA5A FBXL4 TEFM PC NDUFS4 COX5A FOCAD NDUFC2 NFS1 HS6ST2
ALDH4A1 ATP5MK VARS2 ATPAF2 MT-ND3 MT-ND4 NAGS MIPEP DNM1L PDHA1 MT-TW TMEM70 POLG ATP5F1A ATP5F1D MRPS2 COQ9 TYMP UQCRC2 MT-ND6 SCO1
